3'-flap endonuclease activity (GO:0048257)
Homo sapiens, miEAA, GO Annotations indirect mature

microRNAs (1):
hsa-miR-155-5p
